# fasciculation of motor neuron axon

Organism: Rattus norvegicus
Source: Gene Ontology annotations
Aspect: biological process
Evidence codes: IEA electronic annotation; ISO sequence orthology; ISS sequence or structural similarity

The collection of motor neuron axons into a bundle of rods, known as a fascicle.

Genes annotated directly (2):
- Epha3 (Eph receptor A3): involved in, ISS; ISO
- Epha4 (Eph receptor A4): involved in, ISS; IEA; ISO

Identifier: GO:0097156
Parent terms: is a axonal fasciculation
